Organism: Saccharomyces cerevisiae S288C
Source: Gene Ontology annotations
Aspect: molecular function
Evidence codes: IBA biological aspect of ancestor

Genes annotated directly (2):
- SPC97 (gamma-tubulin-complex subunit SPC97): contributes to, IBA
- SPC98 (Spc98p): contributes to, IBA

GO term: microtubule minus-end binding
Binding to the minus end of a microtubule.
Identifier: GO:0051011
Parent terms: is a microtubule binding
